Set: hsa-miR-4700-3p
Species: Homo sapiens
Database: Harmonizome dataset TargetScan Predicted Nonconserved microRNA Targets
Link: http://www.targetscan.org/cgi-bin/targetscan/vert_70/targetscan.cgi?mirg=hsa-miR-4700-3p
Set type: microRNA
Association: target gene-microRNA associations predicted using nonconserved miRNA seed sequences
Measurement: association by computational motif search

Genes (399):
GCG, ERI1, NEDD4, CAV1, MBTPS2, POLR1D, KIF21A, RIMS2, RFPL2, TRIB2, SPCS2, FAM216A, SLF1, MYH4, SULT4A1, STK26, MESP2, TMEFF1, TAFA1, RPAP1, OSBPL6, AKT2, BMS1, NBPF3, PCMT1,
HYLS1, FOXP2, FLVCR1, ABCC5, CADPS, EPB41L4B, MORF4L2, C9orf72, SLC22A5, MSANTD3-TMEFF1, GID8, DGKQ, H2BC18, IFITM3, ABCC3, SRRT, EMB, FUS, CYP4F3, EHD3, GNAI1, APBA3, KLF6, PBX3, PRAMEF15,
VCF1, PRAMEF5, FSIP1, PRAMEF9, SEPTIN3, CYP4F2, ITPRID1, MCM9, PGP, PGAP1, WTAP, LRRC55, SOCS3, CHST15, OAT, PRAMEF4, SEC14L2, SOCS2, MFAP5, CDK13, ANAPC13, AP4E1, PNMA8A, FAM161B, CASP9,
PEDS1, TCHP, CSPP1, MMP2, SLC39A8, C22orf23, SERP1, KIF1B, LBR, PCDH15, NEO1, WDR37, TWNK, FANCI, GSTA4, CSDE1, GOLGB1, PRKRIP1, FLNA, CALM1, XK, SART1, HOXA7, UBA5, IGHMBP2,
ARHGAP30, SLC16A12, PRDM6, REPIN1, TYW5, CTNND1, EPHX2, GAN, ANKRD29, JADE3, CDCA5, SELENOV, APOBEC3H, TMEM125, TBC1D24, RAB4A, MESD, NOVA1, LCK, ATP1A2, UTS2B, KCNJ15, MBP, MRC1, RAD50,
ZNF154, PSEN2, METTL25, TMEM242, TMEM220, GPSM2, RGS3, PRC1, INMT, LCORL, JPH2, PCTP, HSPA13, FBXO34, AKR1B10, DNAJC5G, MAGEA2B, RNF212, VPS29, LRBA, SDE2, ABCC9, CTNNA3, CCNY, PKHD1L1,
ZNF573, CRAMP1, SNX4, HIBADH, PTGER3, BTBD7, USP25, ORMDL3, TDRKH, ATG4B, FAM32A, STAT2, SH3GL2, CDC42EP4, OR4N4, SUSD4, TEX35, ARL15, MEF2C, PHF8, DCBLD2, SOD2, MAGEA2, PLEKHA5, CDCA8,
NUB1, INPP1, CDK1, TCF7L1, IRAK2, CEP85, LRRTM2, RABGGTB, RAB7A, LCMT2, AGTR1, IHO1, ZBTB14, RRP15, RBM10, UBXN2B, TUT7, RLIG1, UMPS, KLF10, MYH10, FAM228B, NUP35, SERPINI1, LY75,
PTPN21, WRN, PLD1, GALC, TTC14, RBM12B, HSD17B4, INPP5A, LINC02906, TMEM65, NIPSNAP2, SEH1L, AKR1B15, PALS1, SIDT2, DDRGK1, PRDM4, MAU2, ZNF365, MRPL3, ABCC4, SH3BGRL3, ABCD3, ECE1, HMGB1,
MECR, PTPRO, GPR155, MFF, TPD52, MOXD1, CHCHD4, HHAT, SP100, ACTA2, UMODL1, ISL1, MEIG1, ZNF566, PSME3IP1, NOM1, CCDC191, FAM110B, ZNF395, ATOH7, ZNF346, COPS3, DTNA, UFM1, ZBED4,
STARD13, HMGN3, CFDP1, PANK2, MAOA, PLEKHF1, BEND4, ENOX2, DSN1, MEGF10, DNAJA2, TIGD2, TENM3, TFAP2E, HMGN1, PELI1, RBM15B, TRPM3, FLJ45513, MAP3K21, TMEM42, FGF13, TRPM8, DRC9, NMRK2,
NUDT4, NNT, ZNF549, DNAJC16, SYTL5, AGTR2, KRT80, KIF3A, FAT1, PHLDB1, SF3B3, ADGRA2, PRR11, SFXN3, ADAMTS16, SULF2, MTF1, LSM12, SSR1, HNRNPU, WSB2, GPR156, DISC1, LZTS3, DAB2,
RNMT, CHST7, MSS51, VMAC, ZNF337, FBXO22, COL4A6, ZDHHC23, MRPL9, ZIC3, IL31RA, MLLT3, RHOBTB3, MAP7D3, AK4, EGLN2, DUSP3, BDKRB2, TKTL1, UTP25, DCK, INCA1, HOXA9, ISG20L2, FZD7,
TPRG1, GYG2, CRTC3, PJA2, XXYLT1, ATP6V1G1, RRM2, EIF4EBP2, CCDC174, SRRD, SAFB, EIF1AD, SASH1, RFWD3, MVB12B, CNTN6, PDE1A, B3GNT7, ZMYND19, TENT5A, JRKL, TBCK, BORCS8, LRCH2, PHKG2,
ARHGAP11A, TSC22D3, UQCC6, CD164L2, LGR4, KRTAP5-7, CMTM4, HECA, MEP1A, POLR3A, TMPRSS11BNL, AP3M2, RBP4, SLAIN1, TADA1, EDN2, CANT1, MOSPD1, WDR11, ADGRL3, POGK, CLBA1, CERT1, PLA2G15, ELFN2,
NAPB, A2M, SYNJ2, ATP8B1, LATS2, NFX1, AGMO, ACRV1, PCM1, CELF1, MTRF1L, PUDP, CCNJ, NUCLEOLIN, KBTBD8, NGDN, MREG, USP30, FGF14, LEFTY1, KIF5C, NTNG2, CARINH, RSBN1
